# normal growth on GSNO

Organism: Schizosaccharomyces pombe
Source: PomBase single-locus phenotype annotations

A phenotype in which vegetative cell population growth is normal (i.e. indistinguishable from wild type) in a medium containing S-nitrosoglutathione (GSNO).

Genes whose perturbation gives this phenotype (2):
- mxr1 (peptide methionine sulfoxide reductase): mxr1delta (deletion, cell growth assay) PMID:24118096
- mxr2 (peptide-methionine (R)-S-oxide reductase Mxr2): mxr2delta (deletion, cell growth assay) PMID:24118096

Identifier: FYPO:0003274
Synonyms: normal cell population growth in presence of GSNO; normal cell population growth on GSNO; normal cell population growth on S-nitrosoglutathione; normal vegetative cell population growth on GSNO
Parent terms: is a normal vegetative cell population growth
